# NLGN3

Organism: Homo sapiens
Source: miEAA, NPInter mature

microRNAs (20):
hsa-miR-19b-2-5p, hsa-miR-378b, hsa-miR-1293, hsa-miR-3165, hsa-miR-135b-3p, hsa-miR-33b-3p, hsa-miR-33a-3p, hsa-miR-632, hsa-miR-149-3p, hsa-miR-378a-3p, hsa-miR-3192-5p, hsa-miR-550a-5p, hsa-miR-143-3p, hsa-miR-1294, hsa-miR-19b-1-5p, hsa-miR-571, hsa-miR-296-3p, hsa-miR-4288, hsa-miR-378c, hsa-miR-2113
